Organism: Arabidopsis thaliana
Source: Gene Ontology annotations
Aspect: molecular function
Evidence codes: EXP inferred from experiment; IEA electronic annotation

Genes annotated directly (1):
- EBS3 (Alg9-like mannosyltransferase family): enables, EXP PMID:20023196; IEA

GO term: dol-P-Man:Man(8)GlcNAc(2)-PP-Dol alpha-1,2-mannosyltransferase activity
Catalysis of the reaction: an alpha-D-Man-(1->2)-alpha-D-Man-(1->2)-alpha-D-Man-(1->3)-[alpha-D-Man-(1->2)-alpha-D-Man-(1->3)-[alpha-D-Man-(1->6)]-alpha-D-Man-(1->6)]-beta-D-Man-(1->4)-beta-D-GlcNAc-(1->4)-alpha-D-GlcNAc-diphospho-di-trans,poly-cis-dolichol + a di-trans,poly-cis-dolichyl beta-D-mannosyl phosphate = an alpha-D-Man-(1->2)-alpha-D-Man-(1->2)-alpha-D-Man-(1->3)-[alpha-D-Man-(1->2)-alpha-D-Man-(1->3)-[alpha-D-Man-(1->2)-alpha-D-Man-(1->6)]-alpha-D-Man-(1->6)]-beta-D-Man-(1->4)-beta-D-GlcNAc-(1->4)-alpha-D-GlcNAc-diphospho-di-trans,poly-cis-dolichol + a di-trans,poly-cis-dolichyl phosphate + H+.
Identifier: GO:0052918
Parent terms: is a alpha-1,2-mannosyltransferase activity; is a GlcNAc(2)-PP-Dol mannosyltransferase activity
